Organism: Homo sapiens
Source: ChEA3 tissue library, adipose
Content: genes co-expressed with the factor in samples of this tissue

Co-expressed genes (300):
FOSL1, FJX1, UBE2S, NETO2, SKA3, LMNB2, RIN1, CDCA4, PFKP, NUF2, GAPDH, KIF18A, HPDL, CDCA2, CDC25A, BUB1, STEAP1B, TRIP13, SHCBP1, PLEKHN1, INSC, PKMYT1, CIP2A, CKS2, NAGS,
ITGA5, SLC35F2, CEND1, FOXL1, ARHGAP11A, ERCC6L, IL31RA, STX1A, AURKA, RAD51, GINS2, CCNA2, GPRIN1, DEPDC1, POLE2, MAD2L1, TTK, PAICS, NIBAN2, PIMREG, CKAP2L, NCAPG, MELK, VARS1, ORC1,
ZWILCH, CENPE, TOMM34, TEDC2, DNMT1, ANLN, PHLDA2, HS3ST3A1, TUBB3, CDC45, TUBA1C, TPBG, KIF14, PBK, KIF15, AC243687.1, WDHD1, RAD54L, KIF23, KIFC1, ANPEP, CEP55, COTL1, NEIL3, HASPIN,
CDCA8, HMGA2, RPSAP52, RUMY3, CENPA, LRRC59, HJURP, CALR, POC1A, MND1, EXO1, TK1, HMGA1P1, FBXO5, KIF11, ERFE, RANGAP1, EME1, FLNC, NCS1, CENPO, ESPL1, CKAP4, PLEK2, KIF2C,
SPAG5, PLIN3, SACK1D, ARSJ, DLGAP5, CDC20, CDCA7, HMMR, BLM, DTL, SMS, CDC6, UBE2T, NEK2, FANCA, POLQ, KPNA2, GJA3, SPDL1, SLC16A3, ADORA2B, STEAP3, MYPN, ZWINT, PRKCA,
PLK1, KNL1, SEMA7A, ASPM, CDCA5, DIAPH3, MSANTD3, PLK4, APCDD1L, CENPF, MCM4, DBF4, NT5E, INCENP, MTFR2, TMEM233, PRR11, KIF4A, LIG1, MCM10, TNFRSF12A, GLDC, WDR54, PRC1, PARPBP,
HK1, RIBC2, TROAP, CENPM, WNT5B, PTTG1, MCM2, MKI67, CCNB2, EIF5A, CIT, RUMY2, PHLDA1, KIF20B, RAN, CPNE7, ETV4, NACC1, DRAP1, OXCT2, TPI1, LY6K, CANT1, POLD1, IL12A,
PRR7, FAM167A, KRTAP2-3, FANCI, TMEM171, GTSE1, IPO4, PDLIM4, RAD51AP1, JPT1, SLC7A1, SLC17A9, CDT1, PSRC1, DDIAS, RP4-539M6.19, SACK1G, SH2B3, ACTG1, UCK2, CBARP, SH2D5, WDR1, GNPNAT1, DEPDC1B,
TYMS, ERCC2, KLF17P2, KCTD17, TPX2, RRM2, FSCN1, ECT2, RUVBL1, ACOT7, CDC25C, DLL3, ATAD2, SLC35E4, CLDN11, PSMD2, RAI14, CAD, RALGPS2, CARM1, TLCD3A, FANCB, CSE1L, UHRF1, RGS20,
KNSTRN, FOXL2, CHEK1, TACC3, POLR3G, PDIA4, BUB1B, DNAAF5, SEPTIN9, MFSD2B, RACGAP1, PMAIP1, NPM1, TRIM28, SRPK1, LTBP1, SMIM21, KLF16, RELL2, TSPAN5, EBNA1BP2, SLC38A5, UBE2C, ARSI, RUVBL2,
NCAPD2, DCBLD2, VEGFC, LIMK1, POP1, ZNF296, ANKRD34A, SIPA1L3, ALYREF, CENPK, RP11-564D11.3, PGAM1, ATAD3A, SEC14L2, ELFN2, THOP1, OXCT2P1, IKBIP, BRIP1, TICRR, RP11-312J18.5, MT2A, MCFD2, WRAP53, EMC1,
GOT2, CEP72, AXL, CCNE1, GEMIN4, GPR39, C12orf75, IGF2BP2, ADAMTSL1, S100A16, P4HB, BDKRB1, MYBBP1A, FOXM1, PCNA, RPS2, GPR3, COL13A1, AGPAT5, VASN, RMI2, TCF19, CENPW, STIP1, NPM3

Transcription factor: HMGA1 (high mobility group AT-hook 1)
